Organism: Homo sapiens
Source: Enrichr library GO Biological Process 2026
Set type: genes annotated to a Gene Ontology biological process
Resource: http://www.geneontology.org/

Genes (36):
CYP4V2, LRP8, PLB1, ADH4, AKR1C4, DHRS3, AKR1C3, RBP4, ALDH1A1, LRP1, PECR, LRP2, LRAT, RGR, ABCA4, RDH12, AKR1C1, BCO1, ADH7, RBP1, RPE65, RDH11, APOE, RDH5, APOM,
AKR1B10, TTR, ADH1B, AWAT2, RBP3, AKR1B1, PNLIP, ALDH3A2, RARRES2, RDH10, RBP2

Set: Diterpenoid Metabolic Process (GO:0016101)
